GO term: pallium cell proliferation in forebrain
Species: Mus musculus
Database: Gene Ontology annotations
Description: The multiplication or reproduction of pallium cells in the forebrain, resulting in the expansion of the cell population.
Identifier: GO:0022013
Parent terms: is a cell proliferation in forebrain; part of pallium development
Aspect: biological process
Evidence codes: IMP mutant phenotype

Genes annotated directly (1):
- Igf2bp1 (insulin-like growth factor 2 mRNA binding protein 1): acts upstream of or within, IMP PMID:24192035
